Pathway: lansoprazole pharmacodynamics pathway
Species: Homo sapiens
Database: Rat Genome Database Pathway Ontology annotations
Description: The pathway of lansoprazole-target interaction and of the biochemical or physiological responses to drug. Lansoprazole is a compound in the class of proton pump inhibitors pharmacologically related to omperazole, used in the treatment of acid-related disorders. Genetic variations can cause differences in the response of the organism to the drug.
Identifier: PW:0001965
Parent terms: is a lansoprazole drug pathway
Evidence codes: EXP inferred from experiment

Genes annotated directly: EXP from SMPDB (11):
- ATP4A (ATPase H+/K+ transporting subunit alpha)
- ATP4B (ATPase H+/K+ transporting subunit beta)
- CA1 (carbonic anhydrase 1)
- CCKBR (cholecystokinin B receptor)
- CHRM3 (cholinergic receptor muscarinic 3)
- CLIC2 (CLIC family member 2)
- GAST (gastrin)
- HRH2 (histamine receptor H2)
- SLC26A3 (solute carrier family 26 member 3)
- SST (somatostatin)
- SSTR4 (somatostatin receptor 4)
